microRNA set: GO0002039 p53 binding
Species: Rattus norvegicus
Database: miEAA, miRWalk GO mature

microRNAs (6):
rno-miR-1-3p rno-miR-30a-5p rno-miR-30b-5p rno-miR-30c-5p rno-miR-30d-5p rno-miR-30e-5p
